negative regulation of T cell mediated cytotoxicity (GO:0001915)
Rattus norvegicus, miEAA, GO Annotations indirect mature

microRNAs (1):
- rno-miR-499-5p
